Curated Gene Ontology annotations of one organism
Evidence codes: ISS sequence or structural similarity

mitochondrial inner membrane (cellular component, GO:0005743)
- MT-CYB (Cytochrome b): located in, ISS

Organism: Megasorex gigas
